Transcription factor: Dmrt1 (doublesex and mab-3 related transcription factor 1)
Species: Mus musculus
Database: DoRothEA, low-confidence levels D and E
Confidence scale: A (highest, curated) to E (lowest, predicted from motifs or co-expression)

Confidence E, positive mode of regulation (325):
Serpinb11 Hoxc11 Fetub Krt32 Krtap3-3 Alppl2 Serpina6 Pax3 BC051142 Slc22a6 Sis 4933402J07Rik Rptn Defa35 Gk2 Ccdc187 Slitrk1 Ms4a12 Cimip1 Spaca3 Cstdc2 Dgkk Casr Zic3 Nutm1
5430401F13Rik Ugt1a10 Gtsf1l Hmgb4 Defa29 Cimip4 Slco1b2 Guca1a Defa31 Sntg1 Adgrg7 Chil5 Awat2 Slc25a31 1700113H08Rik Krt33a Pmch Pdyn Ccdc33 Syngr4 Krt79 Mt4 Otos Rpl10l Neurod6
Tcl1 Serpinb12 Slc17a6 Drc7 Abcc12 Olig2 Ddi1 Tex44 Spmip9 Pglyrp2 Cylc1 Lemd1 Fscb Tmco5a Slc5a8 Sim1 Lypd4 Cibar2 Rbmxl2 Ankrd34b Serpina11 Spata31d1a Spaca1 Spata31d1d Defa43
Lhx1 Prodh2 Slco6d1 Chia1 Krt82 Chil6 Myog Barhl2 Capza3 Sbk2 Defa17 Slc6a19 Defa24 Dkkl1 Krt75 Adam30 Tmem229a Ugt2a3 Ccer1 Tbr1 Serpinb3a Mbl2 Garin3 Defa21 Cst9
Tuba3a Apof Rlbp1 Chct1 Defa37 Bpifa5 Hoxc9 Barhl1 BC048671 Ush1g Dazl Inhbc AY761185 Defa28 Slc2a2 Ulbp1 Pdcl2 Defa3 Galntl5 Defa34 Defa32 Agxt2 Olfm3 Adrb3 Pax2
Wnt7a Hdgfl1 Ppp1r17 Pirt Arl14 Muc17 Lrrc10 Reg4 Krt31 Trpd52l3 Unc93a2 Marchf11 Spata31d1b Hao1 Defa42 Saa4 Ubqln3 Csn3 Csn1s1 Cd5l Sppl2c Serpinb3c Chil4 Tmigd1 Ctxn3
Krtap3-2 Garin5b Defa36 Dmrt3 Ccdc185 Atoh1 Defb36 Sprr4 Serpinb3d Plcz1 Cby2 Sall3 Lce1e Irgc Padi3 Sstr3 Avp Krtap5-2 Unc5d Krt33b Atp12a Dmrtc2 Ugt1a8 Actrt2 Afm
Pth Prr30 Gpr6 Cacng2 Defa40 Kif2b Aqp12 Gh Tm4sf5 Gng13 Gc Bpifa3 Tlx1 Fer1l6 Lce1g Six6 Chil3 Defa30 Defa25 C8b Otx2 Myh8 Hoxc13 Nxph1 Spata19
Nkx2-2 Defa27 4930524B15Rik Cpn1 Fmr1nb Defa38 Dmrtb1 Il36a Adad1 Pglyrp3 Rnf17 Cntn5 Lhx3 Tmem270 Fam216b Cpa5 Il1f9 Iqcf1 Gkn2 Actl7b Cetn1 Banf2 Defa23 Gapdhs Adam2
Dnajb8 Dusp9 Tbata Papolb Defa5 Pdha2 Rsph6a Defa2 Paqr9 Spmap2 Tbc1d21 Alpi Spaca7 Krtap8-1 Spem2 Dll3 Spata31d1c Ccdc27 Tktl2 Akp3 Krtap1-5 Defa22 Defa39 Spem1 Serpina7
Ttc29 Fibcd1 Hcrt Umod Spaca4 Nr0b1 Defa26 D630023F18Rik Rnf151 Cabs1 CK137956 Hoxd13 Ccdc42 F9 Spata16 Hand1 Fam181a Tex55 Svs3b Odf1 Ppp3r2 Bpifa1 Lelp1 Zpbp2 Pnoc
Ggt1 Ccdc70 Svs3a Cylc2 Znrf4 Htr5a Deup1 Ccdc54 Cnpy1 Mmd2 Actl7a Fam25a Gkn1 Pou3f4 Ms4a15 Defa41 Plppr5 Tex11 Crh Fam163a Fshb Prr9 Spata3 Defa20 Fezf2
Guca2b Uncx Abcg8 Zbbx Asb10 Rit2 Serpinb3b Slco6c1 Tmprss11f Tff2 Foxa2 Ugt1a9 Unc93a Semg1 Tex35 Myod1 Actl9 Otop3 Krtap3-1 Defa33 Cdx2 Zpbp Pgk2 Krtap4-7 Ms4a3
